Disease: cervical cancer
Species: Xenopus tropicalis
Database: Alliance of Genome Resources disease annotations
Description: A female reproductive organ cancer that is located in the cervix.
Identifier: DOID:4362
Synonyms: cancer of cervix; cancer of the cervix; cancer of the uterine cervix; cervix cancer; cervix cancers; cervix uteri cancer
Parent terms: is a uterine cancer; is a Uterine Cervical Neoplasms
Child terms with annotated genes: cervix carcinoma (37)
Evidence codes: IEA electronic annotation

Associated genes (69):
- apex1 (APEX nuclease (multifunctional DNA repair enzyme) 1): marker via orthology, IEA based on APEX1 (Hsa)
- arc3 (amphibian RCA protein 3): marker via orthology, IEA based on CD55 (Hsa)
- bcl2l1 (BCL2 like 1): marker via orthology, IEA based on BCL2L1 (Hsa)
- birc2 (baculoviral IAP repeat containing 2): marker via orthology, IEA based on BIRC2 (Hsa)
- brca1 (breast cancer 1): implicated via orthology, IEA based on BRCA1 (Hsa)
- bsg (basigin (Ok blood group)): marker via orthology, IEA based on BSG (Hsa)
- casp3.2 (caspase 3, gene 2): marker via orthology, IEA based on CASP3 (Hsa)
- ccnb1 (cyclin B1): marker via orthology, IEA based on CCNB1 (Hsa)
- ccnb1.2 (cyclin B1 gene 2): marker via orthology, IEA based on CCNB1 (Hsa)
- cdc25a (cell division cycle 25A): implicated via orthology, IEA based on CDC25A (Hsa)
- cdc25c (cell division cycle 25C): marker via orthology, IEA based on CDC25C (Hsa)
- cdh13 (cadherin 13): implicated via orthology, IEA based on CDH13 (Hsa)
- cdk1 (cyclin-dependent kinase 1): implicated via orthology, IEA based on CDK1 (Hsa)
- ebag9 (estrogen receptor binding site associated, antigen, 9): marker via orthology, IEA based on EBAG9 (Hsa)
- erbb4 (erb-b2 receptor tyrosine kinase 4): marker via orthology, IEA based on ERBB4 (Hsa)
- fanca (FA complementation group A): implicated via orthology, IEA based on FANCA (Hsa)
- gstm1 (glutathione S-transferase mu 1): implicated via orthology, IEA based on GSTM1 (Hsa)
- gstt1 (glutathione S-transferase theta 1): implicated via orthology, IEA based on GSTT1 (Hsa)
- hnrnpc (heterogeneous nuclear ribonucleoprotein C (C1/C2)): marker via orthology, IEA based on HNRNPC (Hsa)
- hras (HRas proto-oncogene, GTPase): implicated via orthology, IEA based on Ras85D (Dme)
- hspa8 (heat shock protein family A (Hsp70) member 8): marker via orthology, IEA based on HSPA8 (Hsa)
- igf1r (insulin like growth factor 1 receptor): implicated via orthology, IEA based on InR (Dme)
- il10 (interleukin 10): marker via orthology, IEA based on IL10 (Hsa)
- il1b (interleukin 1 beta): implicated via orthology, IEA based on IL1B (Hsa)
- insr (insulin receptor): implicated via orthology, IEA based on InR (Dme)
- insrr (insulin receptor related receptor): implicated via orthology, IEA based on InR (Dme)
- kdm3a (lysine (K)-specific demethylase 3A): implicated via orthology, IEA based on KDM3A (Hsa)
- kmt2a (lysine methyltransferase 2A): implicated via orthology, IEA based on KMT2A (Hsa)
- kmt2e (lysine (K)-specific methyltransferase 2E): implicated via orthology, IEA based on KMT2E (Hsa)
- kras (KRAS proto-oncogene, GTPase): implicated via orthology, IEA based on Ras85D (Dme)
- krasl (KRAS proto-oncogene, GTPase like): implicated via orthology, IEA based on Ras85D (Dme)
- LOC100486059 (uncharacterized LOC100486059): marker via orthology, IEA based on PTPN6 (Hsa)
- LOC100496615 (sialic acid-binding lectin): marker via orthology, IEA based on ANG (Hsa)
- LOC105946938 (interleukin-1 beta-like): implicated via orthology, IEA based on IL1B (Hsa)
- LOC116406716 (transporter 2, ATP binding cassette subfamily B member): implicated via orthology, IEA based on TAP2 (Hsa)
- map2k6 (mitogen-activated protein kinase kinase 6): implicated via orthology, IEA based on MAP2K6 (Hsa)
- mdc1 (mediator of DNA damage checkpoint 1): marker via orthology, IEA based on MDC1 (Hsa)
- med4 (mediator complex subunit 4): marker via orthology, IEA based on MED4 (Hsa)
- mhc1-uaa (major histocompatibility complex, class I, UA alpha chain): implicated via orthology, IEA based on HLA-B (Hsa)
- mhc1-uca (major histocompatibility complex, class 1, UC alpha chain): implicated via orthology, IEA based on HLA-B (Hsa)
- mhc2-dab (major histocompatibility complex, class II, DA beta): implicated via orthology, IEA based on HLA-DPB1 (Hsa), HLA-DQB1 (Hsa)
- mmp1 (matrix metallopeptidase 1): implicated via orthology, IEA based on MMP1 (Hsa)
- mmp13l (matrix metallopeptidase 13 (collagenase 3) like): marker via orthology, IEA based on MMP13 (Hsa)
- mthfr (methylenetetrahydrofolate reductase (NAD(P)H)): implicated via orthology, IEA based on MTHFR (Hsa)
- ndufs6 (NADH:ubiquinone oxidoreductase subunit S6): implicated via orthology, IEA based on NDUFS6 (Hsa)
- notch1 (notch 1 receptor): implicated via orthology, IEA based on N (Dme)
- notch2 (notch 2): implicated via orthology, IEA based on N (Dme)
- notch3 (notch 3): implicated via orthology, IEA based on N (Dme)
- nras (neuroblastoma RAS viral (v-ras) oncogene homolog): implicated via orthology, IEA based on Ras85D (Dme) | marker via orthology, IEA based on NRAS (Hsa)
- pgm3 (phosphoglucomutase 3): marker via orthology, IEA based on PGM3 (Hsa)
- ptk2 (protein tyrosine kinase 2): marker via orthology, IEA based on PTK2 (Hsa)
- ptpn11 (protein tyrosine phosphatase, non-receptor type 11): marker via orthology, IEA based on PTPN11 (Hsa)
- ptpn6 (protein tyrosine phosphatase non-receptor type 6): marker via orthology, IEA based on PTPN6 (Hsa)
- rassf1 (Ras association domain family member 1): implicated via orthology, IEA based on RASSF1 (Hsa)
- sf3b4 (splicing factor 3b subunit 4): implicated via orthology, IEA based on SF3B4 (Hsa) | marker via orthology, IEA based on SF3B4 (Hsa)
- smad2 (SMAD family member 2): implicated via orthology, IEA based on SMAD2 (Hsa)
- smad4 (SMAD family member 4): marker via orthology, IEA based on SMAD4 (Hsa)
- sos1 (SOS Ras/Rac guanine nucleotide exchange factor 1): marker via orthology, IEA based on SOS1 (Hsa)
- spag5 (sperm associated antigen 5): marker via orthology, IEA based on SPAG5 (Hsa)
- tap1 (transporter 1, ATP-binding cassette, sub-family B (MDR/TAP)): implicated via orthology, IEA based on TAP1 (Hsa)
- tap2 (transporter 2, ATP-binding cassette, sub-family B (MDR/TAP)): implicated via orthology, IEA based on TAP2 (Hsa)
- timp4 (TIMP metallopeptidase inhibitor 4): marker via orthology, IEA based on TIMP4 (Hsa)
- tnf (tumor necrosis factor): implicated via orthology, IEA based on TNF (Hsa)
- tnfrsf10b (tumor necrosis factor receptor superfamily member 10b): implicated via orthology, IEA based on TNFRSF10A (Hsa)
- tp73 (tumor protein p73): implicated via orthology, IEA based on TP73 (Hsa)
- ube3a (ubiquitin protein ligase E3A (human papilloma virus E6-associated protein, Angelman syndrome)): implicated via orthology, IEA based on UBE3A (Hsa)
- XB5802829 (amphinase-4-like): marker via orthology, IEA based on ANG (Hsa)
- xrcc1 (X-ray repair complementing defective repair in Chinese hamster cells 1): implicated via orthology, IEA based on XRCC1 (Hsa)
- zfhx3 (zinc finger homeobox 3): marker via orthology, IEA based on ZFHX3 (Hsa)

Further genes annotated to more specific terms (30):
tff3 efemp2 foxp3 fos sparc tymp mgmt smad3 adar stk11 tnfrsf4 csf1r cd9 fgfr3 tk1 cd82 brip1 timp2 tmbim6 LOC100494927 fosl1 bag1 fgf7 tp53 tsg101
erap1 pdpn bak1 bax ptgs1
